# fungal-type vacuole lumen

Organism: Candida parapsilosis CDC317
Source: Gene Ontology annotations
Aspect: cellular component
Evidence codes: IEA electronic annotation

The volume enclosed within the vacuolar membrane of a vacuole, the shape of which correlates with cell cycle phase. An example of this structure is found in Saccharomyces cerevisiae.

Genes annotated directly (3):
- AMS1 (alpha-mannosidase): located in, IEA
- LKH1 (bifunctional aminopeptidase/epoxide hydrolase): located in, IEA
- APE2 (metallo-aminopeptidase): located in, IEA

Identifier: GO:0000328
Synonyms: lumen of vacuole with cell cycle-correlated morphology
Parent terms: is a vacuolar lumen; part of fungal-type vacuole
